# atpase

Organism: Homo sapiens
Source: Harmonizome dataset GeneRIF Biological Term Annotations
Set type: biological term
Association: gene-biological term associations from literature-supported statements describing functions of genes
Measurement: association by literature curation

Genes (221):
TLR2, CEP162, BRCA2, ATP13A4, RNF213, ATP6V0D1, ASPSCR1, TAP1, RIGI, BLM, SLC8A1, NEWENTRY, PMS2, ATP5IF1, TPM1, BAK1, TOP2A, OLA1, C9, TCIRG1, ATP6V1C1, NOS3, ATP5PB, RAD54L2, RALBP1,
RS1, CHMP4A, DDX39B, FBH1, MSH6, RUVBL2, PSEN1, MSH4, AHSA1, PSMD4, HSP90AA1, ERCC2, VTA1, ABCC10, EIF4G1, PPP1R1A, PRKRA, NPLOC4, ABCG5, NR5A1, DNA2, TOMM34, SMARCA4, SLC2A4, ATAD3A,
SLC38A4, MORF4L2, ABCA3, SPG7, UPF1, RBM8A, TOR1AIP2, VCP, SFTPC, ATP6V0A4, ATP2B2, TPM2, SNCAIP, KIF11, SPI1, CHD9, CHD4, IFIH1, TNNC1, HSPD1, NFKB1, ATP1A2, SARM1, MSH2, STAU2,
DERL1, ATP5PF, PLA2G4A, ATP1B1, SPAST, FXYD2, IL1B, TNNI3, MAGOH, VPS4A, ATP1A1, WFS1, ARID1A, ABCB1, KIF4A, ATP1A3, GET3, SELENOS, RECQL4, ATP7A, AKT1, OPRD1, GLRX, UBXN6, PEX6,
ATP2B4, MT-ATP6, PEX26, PCBD1, SMARCA5, DNAJC10, FANCM, CHD2, KIF5A, DDX1, ADRB2, VPS4B, ABCG8, DNAJB9, WRNIP1, PSMC3, RAD21, MLLT3, MAP2K1, CDC37, MYO6, NHERF2, PSMC4, ERCC6, ABCC1,
CHTOP, PRKN, KIF13B, ERCC6L, TP53, NSF, ABCE1, PLN, PSMC5, DDX19B, PIP5K1C, FAF1, TNNT2, ATP2A3, ABCC3, MLH1, CIITA, ABCA4, ATP2B1, RAD51D, FXYD3, ADRM1, CDC6, TNC, GTF2H5,
MYH9, MYL3, CHMP2B, DERL2, YY1, TYMS, ADD1, ATOX1, ATP1B2, MSH3, PRRT2, INO80, NUP214, DLG1, HSPA8, EIF4B, ERCC3, HSPA9, CTCF, SACS, RIOK1, ATP6V0A1, ATP6V0A2, SRGAP3, TRAP1,
EIF4A3, SMARCA2, EP400, SNCA, ATP2A1, RUVBL1, GTF2H4, UFD1, RAD51, MYH10, CHMP3, GABBR2, ABCD4, ATP2B3, TOR1A, ERCC5, KIF13A, ABCG2, ATP2C1, ATRX, UPF3B, PRKCI, ATP1B3, AGRP, MYO7A,
ABCC2, HP, APAF1, ATP7B, DAW1, TLR6, HSPA5, ATP2A2, CSNK2A1, DAXX, NPM1, HSPA13, EIF4A1, HSP90AB1, PRKCZ, VAPB, RAD54B, ATP12A, UPF2, ACO1, FGF10
